Phenotype: Cold-induced hand cramps
Species: Homo sapiens
Database: Human Phenotype Ontology gene annotations
Identifier: HP:0003435
Parent terms: is a Cold-induced muscle cramps

Genes with this phenotype in their diseases (3):
- BSCL2 (BSCL2 lipid droplet biogenesis associated, seipin): Distal hereditary motor neuropathy type 5 (ORPHA:139536, frequent)
- GARS1 (glycyl-tRNA synthetase 1): neuronopathy, distal hereditary motor, type 5A (OMIM:600794); Distal hereditary motor neuropathy type 5 (ORPHA:139536, frequent); Charcot-Marie-Tooth disease type 2D (OMIM:601472)
- REEP1 (receptor accessory protein 1): Distal hereditary motor neuropathy type 5 (ORPHA:139536, frequent)
